Organism: Homo sapiens
Source: miEAA, NPInter precursor

microRNAs (1):
hsa-mir-210

microRNA set: RP11-119F19.2
